# Voltage-gated potassium channel - beta subunits (KV-B)

Organism: Drosophila melanogaster
Source: FlyBase gene groups

Members (1):
- Hk (Hyperkinetic)

Identifier: FBgg0000513
Parent terms: subgroup of Voltage-gated potassium channel subunits (KV)
